Organism: Homo sapiens
Source: miEAA, GO Annotations indirect mature

microRNAs (97):
hsa-miR-1297, hsa-miR-4766-5p, hsa-miR-6791-5p, hsa-miR-6823-5p, hsa-miR-939-3p, hsa-miR-132-3p, hsa-miR-5010-3p, hsa-miR-4292, hsa-miR-23a-5p, hsa-miR-3928-3p, hsa-miR-411-5p, hsa-miR-7151-3p, hsa-miR-4294, hsa-miR-4279, hsa-miR-6783-3p, hsa-miR-212-5p, hsa-miR-4308, hsa-miR-744-5p, hsa-miR-7113-3p, hsa-miR-4687-5p, hsa-miR-6744-3p, hsa-miR-203a-3p, hsa-miR-4735-5p, hsa-miR-150-5p, hsa-miR-615-3p,
hsa-miR-7854-3p, hsa-miR-8086, hsa-miR-26b-5p, hsa-miR-4727-5p, hsa-miR-4524b-3p, hsa-miR-3198, hsa-miR-3192-3p, hsa-miR-3151-3p, hsa-miR-6742-3p, hsa-miR-6513-3p, hsa-miR-3915, hsa-miR-1228-3p, hsa-miR-4762-3p, hsa-miR-4731-5p, hsa-miR-4309, hsa-miR-520g-3p, hsa-miR-4438, hsa-miR-6778-3p, hsa-miR-664a-5p, hsa-miR-6813-3p, hsa-miR-4757-5p, hsa-miR-6817-5p, hsa-miR-30d-3p, hsa-miR-1343-3p, hsa-miR-129-5p,
hsa-miR-1976, hsa-miR-8055, hsa-miR-4763-5p, hsa-miR-6727-3p, hsa-miR-671-3p, hsa-miR-26a-5p, hsa-miR-8062, hsa-miR-6807-5p, hsa-miR-6134, hsa-miR-2113, hsa-miR-4769-3p, hsa-miR-6747-3p, hsa-miR-6880-5p, hsa-miR-4775, hsa-miR-30a-3p, hsa-miR-130b-5p, hsa-miR-4794, hsa-miR-6765-3p, hsa-miR-222-3p, hsa-miR-1226-3p, hsa-miR-769-3p, hsa-miR-4722-3p, hsa-miR-656-5p, hsa-miR-186-3p, hsa-miR-135a-5p,
hsa-miR-135b-5p, hsa-miR-4524a-3p, hsa-miR-6878-3p, hsa-miR-544b, hsa-miR-6852-5p, hsa-miR-1289, hsa-miR-6504-3p, hsa-miR-197-3p, hsa-miR-4324, hsa-miR-4465, hsa-miR-30e-3p, hsa-miR-5189-3p, hsa-miR-93-5p, hsa-miR-1304-5p, hsa-miR-23b-5p, hsa-miR-4701-5p, hsa-miR-520h, hsa-miR-590-3p, hsa-miR-6832-5p, hsa-miR-1200, hsa-miR-335-5p, hsa-miR-5589-5p

microRNA set: glycerophospholipid metabolic process (GO:0006650)
